Organism: Homo sapiens
Source: Harmonizome dataset DisGeNET Gene-Disease Associations
Set type: disease
Association: gene-disease associations curated from genetic association studies
Measurement: genetic association by data aggregation from genome-wide association and other genetic association studies

Genes (10):
ANXA2, CDKN2A, EIF4A3, HLA-G, KLK5, PRDX2, RNH1, TP53, TPM1, VDR

Gene list: Vagina Carcinoma
Link: https://www.disgenet.org/browser/0/1/0/C0262659
